Organism: Homo sapiens
Source: miEAA, NPInter mature

microRNAs (1):
- hsa-miR-532-3p

microRNA set: NONHSAG035154
